# hsa-miR-490-3p

Organism: Homo sapiens
Source: ENCORI (starBase), predicted sites supported by Argonaute CLIP-seq

Targets (1147):
OTULIN PRLR AHCYL2 EVI5 CHD9 SLC2A3 SKA2 MIER3 HECA LIN28B ITGA6 CORO1C NENF RTL6 SEPHS2 MEX3D SLC38A4 BOD1L1 EOGT GLIPR2 MLXIPL STRN4 MTURN PRMT5 RXRA
RUNDC3B SEPTIN11 ATP9A MAN2A1 ESYT2 ZYX CIAPIN1 PRNP MMS22L ACAD9 PCBP2 NSMF SHTN1 KDM2A MESD DPYSL2 SCN8A TMEM106B EPB41L2 STMN2 HSPA4 ATRNL1 CDC42SE2 USB1 SH3GLB1
ADNP2 NUCKS1 ANKRD40 NTN1 PSMD11 PPP1R2B ITPRIPL2 ERAP1 XIRP2 JPT2 RRM2B BCL2L2-PABPN1 CKAP2 HMGB2 CAPRIN1 RFFL TYW2 TRAF6 MAP2K4 TBC1D4 SLC6A6 TMED10 PPP4R3A SPRED1 HMGA2
TSC22D4 SECISBP2L LONRF2 AP001931.2 MIB1 PTPN11 ZNF134 PABPN1 TNRC6B VEZT GPR157 MYBBP1A SHROOM2 TSPAN6 LNPK SEL1L SURF6 NOTCH1 ZNFX1 TEPSIN LDLR IST1 ZBED6 FBXO45 MIMS2
SELENOT SMU1 DUSP11 KLHL28 C1orf21 STARD4 ZNF589 RBM14 TBCEL CREB3L2 FKBP9 EIF4EBP2 DYNC1LI2 GPD2 SMARCA5 INS-IGF2 ANGEL1 NUP133 OLA1 COX15 USP31 PAICS CAB39 ARF5 POLR1B
KNSTRN IKBIP ASH1L DENND1A IAH1 AFF1 CAVIN1 AMOTL2 SC5D TIPARP RERE TRERF1 LAMP2 RBPJ ONECUT2 MARK3 NFAT5 IP6K1 NUDT10 YRDC RNF217 TSPAN4 EEF2K JOSD1 NF1
MET CUL5 ZFYVE16 AKT2 GRSF1 MRPL10 TM2D2 PCBP1 TAF1C CDC73 TRA2A ROBO4 TRAPPC10 MORC3 CHERP ITGB8 CADM4 SMARCC1 STX6 SRRM4 POFUT1 PDXP JMY KPNA6 PRKAA2
ADAM19 FZD6 RNMT TIMCC ZNF320 KLHL18 CDH5 MIER1 MYO1C IL6R TMEM167A AQP4 TSN DDX19A RPS6KA3 MXRA7 CS LRCH3 PEX26 EXT1 CD302 TMEM43 GAPVD1 PDXK DIAPH1
OBI1 AKAP13 DEPDC1 GOLM2 CD63 VSIG10 GID4 ATP6V1A ANGEL2 KLF13 GABRA4 STARD7 EDRF1 GNB1 HEXB BACH1 KLF15 CBX3 CGN EIF2S2 PHC1 RANBP9 SMIM13 ARL5B MID1
QSOX1 ARID4B SMAD1 TMEM245 SH2B3 TBC1D5 FSTL1 TTPAL GAN SLC7A2 MIDN BCL2L11 RHOG WDR48 RPL26 FKBP8 TNRC6A TRIO ATF2 NANP LRRC59 RBFOX2 PDCD6-AHRR IL1RAP PTBP1
VRK1 FUS GSPT1 ING5 FLCN MGLL RANBP10 RPS6KA2 PROM2 WTAP RALBP1 NUDT21 ZBED4 SNRPD1 MIGA1 ERRFI1 DCP2 CHMP2B RBM5 PGAM5 ARHGAP1 ASAP2 LIN7C DNAAF3 NADK2
CDC50B AC012184.2 ZNF664 PRP4K EREG MTUS1 LCP1 HIC2 RFTN1 RHOA DRAM1 HOXD13 ASXL1 XPO4 LPGAT1 PPP1R3B TTLL4 SMCR8 SOX13 MAPK1 PERP NUS1 IRAK1 TNFAIP3 RIC1
SIPA1L3 PIK3C2B GGA3 SRSF2 AVL9 TAF5 SPRING1 COL1A2 ERO1A CDCA5 RAB5B ANGPTL2 CHUK GOLGA4 CALCOCO2 AC132217.2 ACTN4 SNRPD3 ZNF12 STRN NOP56 PHACTR2 RAB35 CCT3 GFPT1
RAB27B SLC46A1 GORASP2 FOXO1 GPRC5B ERGIC3 TSPYL1 SBNO1 ILF3 ABHD14B PHF21A BARHL1 ZBTB10 CHL1 RAB1A KIAA2013 MEX3C UBE2E1 PLEKHH1 HDLBP BTAF1 DNAJC5 MYO10 C21orf91 ETF1
B2M RBMS1 TTC9 SUPT16H PPP1R2 SCN3A PPP3CA POGK CNIH1 PRKCD MEF2C NIPAL1 ITGA4 PPP4R3B TMED8 RBM8A RNPC3 APPL1 BARX2 CHML HSPA12A STON1 MECP2 UBN1 PAFAH1B2
CNOT6L UAP1L1 CIPC RBM12B DONSON DPYSL3 UBN2 SLC9A1 CUX1 UBR7 ZNF764 TAOK1 TNIK AC008695.1 DHCR24 TNKS2 NAA15 HSD17B11 WIPF2 SRF ETNK1 CSNK1G3 AGO1 THRB PPP6C
SON AC087721.2 DAB2 TMOD3 DDX6 NAGA ZNF512B ENSA CDC42SE1 TRAPPC6B CALU AHCTF1 TLCD5 SF3B3 CMPK1 MMP2 SULT4A1 SPRTN AMMECR1 CDK1 RUNX3 GNAO1 SYNGR3 HOMEZ TET3
STT3B EXOC8 MTRNR2L1 USP3 PAPOLA ICMT TBC1D24 IRGQ TPP1 CCDC59 FGFBP3 RAD51 RET ZNF35 PUM2 MPZL1 NUSAP1 AP1S1 RABGAP1 CREBBP FSD1L DIRAS1 TOMM40L HSPB7 PDPK1
ATP6V1D GPR137C OTUB1 MED29 FNBP1L FGFR3 ABAT CTDSPL2 AMOTL1 TMEM170B CEP55 RBM12 EDC3 CDK12 THY1 INSR E2F3 FOXK1 MED20 KLHL2 CADPS2 DYRK2 DPM2 MTMR4 GLS
DYNLRB1 FBXL17 TMEM183A ZC3HAV1 SGTB SESN1 ADNP SH3PXD2A MAP3K9 POLR1F PXDN DUSP1 HEG1 MRPL42 NSD1 PON2 PAK2 TGFBR1 RO60 ZC3H6 TTC19 MRPS16 CANT1 PEAR1 SCAMP5
MKRN1 GTF3C4 FZD4 AC073508.2 INPP5F SMARCE1 RNF4 PI15 SEC16A ADAMTS1 RHOBTB3 PLN PNKD TRUB1 RBM33 BID AEN SLC3A2 FOXN3 TCERG1 MRTFA MME TMEM135 ZNF106 SMAD7
RBM24 ARHGEF11 ALPP TNFAIP2 CBL DCAF7 RAPGEF6 RBL2 TMEM33 UXS1 FBXW2 PER3 SLC75A1 CLDN11 ENTPD1 NUFIP2 CLTC UBA2 EDNRA CHMP3 IER2 ACAP2 UBE2L6 HYOU1 ERLIN2
Z83844.2 FMR1 B4GAT1 MAP4K4 SLF2 PNPO DCAF10 KAT6A REEP4 SYNM SGSH IGF2 CPSF7 COL16A1 ADD2 ATXN7L3 CD151 ABCG1 SRSF5 KLHL42 CLCC1 TGOLN2 RNF19A TMOD2 RABGGTB
PDE7B PPP4R2 NFATC4 ZC3H12C ZFP36 PLAGL2 RAPH1 DNAJB14 TNRC6C SIX1 ADAMTS9 WDR26 VMA21 MLX KIF1B ARL10 MPP2 EIF5 DPM1 MLEC DMTF1 RNPS1 TNFSF12 OCRL APOLD1
SMG7 FAM174B EXTL3 RC3H1 LIFR DCTN4 SAR1A DNAJB5 STXBP6 ITGA1 ZNF697 REXO1 UHMK1 SDC1 P3H2 CPNE3 CANX SAP18 SLC7A6 ZIC5 CNOT8 TMED2 MOB1B ULK1 PLPBP
CDK2 RMND5A DDX42 XIAP EIF1 GPR180 RSBN1L CEP76 DDX17 HNRNPA0 BCL7B UBR1 AHRR PRC1 ADD1 NEK9 ARHGDIA NUP43 NECAP1 RBM11 SNX10 MARCHF6 SLC25A17 IPO9 ABL2
ZNF24 NDUFA9 PLEKHB2 UBA52 ARHGDIB ZNF516 PTPN12 ITGB1 CHCHD7 RGL1 FGFR1 ZC3H11A MAVS TBC1D9B PGF FEM1A CHST3 SDC4 AP003071.5 TP53 LZTS3 KCNJ2 SMURF1 NDUFS1 NDST1
ZBTB34 ACVR2A MAP4K3 ARL8B KLHL21 SLC41A1 KIAA1671 PRKAR2B IGF2R ZKSCAN1 PRKAA1 FBXL20 OIP5 STOM CYREN EPSTI1 NLE1 SLC2A12 PURB ALKBH5 E2F7 ACO1 MAP7 SFXN1 HNRNPA2B1
FAM219B LMAN1 ANKRD52 CDC50A MCL1 ZMIZ1 RFC1 MAP2 SSH2 PARP9 RAP1B PIAS4 TTLL12 RNF41 CCDC32 RRAGD TFRC SEC24A DPY19L4 NAPA CTNND2 ATG13 ATP1B1 EXOC5 RPUSD4
HERC1 ERG28 HOXD11 SNIP1 UBE2V1 FOSL2 SDR39U1 ANTXR2 DEK ZNF28 ACVRL1 SSR3 AMOT CRKL CSRP1 NRIP1 SMAD3 PLEKHA6 MYO5A ZDHHC21 CGGBP1 ZSWIM1 GNG12 UBE2D3 GDI1
CHAMP1 ASF1A C5orf24 UNC13B GALNT2 BRD3 AC027796.3 KDM7A SERTAD2 MED13 ZNF587 AKAP12 KCTD10 LIPA RAB11FIP1 NR2C2 PRICKLE2 TSPAN9 FBXO32 VAT1 AIDA SLC5A3 IKZF1 CBLN2 VAPA
DCAF5 FAM124B AK4 RRN3 RBM38 INO80D YWHAG ZNF644 IGF2BP2 TIMP2 BAZ2A ZNF70 CCND1 PNMA6A AP2B1 EPB41L4A FDXR CHM RFX7 SLC39A9 TLK2 MAPK8IP3 VKORC1L1 ANKRD11 TTC4
AL135905.2 SLC38A1 PACS1 CMIP SUOX POLR2M VPS35L STX11 TMED9 CHD1 MTMR9 NRSN2 SMARCD1 SLC38A2 COMMD10 PREX1 EI24 GABRG2 SPTLC1 MAP3K3 IGF2BP1 DTX3L RFC3 RELL1 KDELR2
TPI1 DST ZNF609 WDR37 MDH1 LBH ZBTB7B PEDS1-UBE2V1 GALNT7 PABPC3 YWHAZ FLOT2 SH3PXD2B ABCC5 LARP4B COL5A1 MGAT4A DCK YTHDF3 DDX3X NBR1 JAM3 ELMOD1 DNAJC10 CACUL1
RPL27A DNAJA3 CCNL1 ZNF280C BIRC5 RNF138 POU2F1 GPC4 MARCKS GLCCI1 TNPO1 MAPRE2 AKIRIN1 SLC12A2 PER2 RAPGEF2 PPP1CB PHAF1 EYA3 VPS26A FBXW11 ELL2 GNB2 NEMP1 GUF1
SBK1 NAA20 PHF20 PRELID3B SYT4 PTP4A1 LARP1 HSPB8 PDAP1 RRM2 FKBP14 NUP98 HNRNPU STAT3 PLAGL1 UBQLN1 RAB1B TINAGL1 SLC25A4 MBD6 BET1 B4GALT1 CAND1 NEU3 SEC61A1
TET2 DNAJC9 DPY19L1 ARHGEF12 ZFHX3 SYNGR2 NSD2 AP1B1 AC068831.6 NCOA7 SELENOS SPATS2 COPS7B LTAP1 SERP1 RRAS2 RAB11FIP2 PODXL TRIM13 KCTD12 DOLPP1 ITGA2 BEND4 RFLNB NPR3
TRIM23 RNF220 PPP1CC TMEM181 RAB11FIP4 ARPC2 PPM1F DLG1 MAN1A2 B3GALT6 ATPAF1 RAB28 RASAL2 ACBD7 MTPN SYT11 ZBTB18 IMPA2 CCDC25 C6orf89 FBXL19 SERPINB9 SRPK2 COIL MTF1
TPCN2 STT3A ATL3 ZCCHC2 SGTA CTNND1 FYTTD1 CREBZF CLDN4 AP000356.5 DIPK2A NHSL3 VDAC1 OAZ2 AC135178.3 TTL TMEM109 MAPK1IP1L TPD52L2 ARID3A HOXB3 MAP4 G3BP1 GIMAP8 ASB6
UHRF2 GDI2 RALGAPB TMEM97 PHAX BTG2 TSR1 EFCAB14 GABPA MZT1 NR3C1 BNIP3 TM4SF18 GXYLT2 RASSF2 CNOT7 IPO8 KMT2D LZTS2 STEAP2 INTS14 SLC7A1 TOR1AIP2 MRPS27 BCL2L13
PPP1R15B ZDHHC24 RAI14 ZNF175 ABCA3 SLC1A4 TMEM120B LRRC3 SLC44A1 TRIM47 ZBTB39 PM20D2 MPZL3 B4GALT5 PABIR1 PTPN23 YWHAE NAA50 CDC42EP3 LANCL1 POP5 DR1 VPS36 SUSD6 VCF1
CDK17 RPRD1A HMGB1 TM9SF3 MROH7-TTC4 ACTR2 ZDHHC17 WDR17 ZKSCAN5 ZNF460 RPIA DAZAP1 YAF2 SMC1A AHR ASB1 IREB2 IBTK HSBP1 VPS54 AK3 TENT4A DGCR2 SLC35A4 PTPRJ
STAG2 ABLIM1 IDH1 VGLL4 UBE2L3 FAM20B ADAM17 USP37 ARID3B DCTN3 CSF1 SLC7A6OS DICER1 SCRN1 SOX4 ABCC2 RSRC2 SLC35D4 RAB14 PABIR2 SMNDC1 TMCC1 PWWP3A CASK INHBE
CSNK2A1 SERINC3 SURF4 MTR SUN1 MKLN1 APC OXR1 SAPCD2 ADCY6 ADAR APOB SLC12A6 ANKRD13A UBE2N ATP2B4 KLHL24 GPX8 COL4A1 SUDS3 FAABTP SHPK TRIM44 MYLIP CHMP4B
PEX19 SYPL1 POM121 GSKIP SNTB2 API5 ARID2 ADIPOR2 TPPP RAB13 LYRM7 MYLK AZIN1 MAP1B NCOA2 CCNJ RSBN1 MAP1LC3B H6PD TCF4 CDH2 IKZF2 XRCC5 CPD KMT2C
ENAH SMG1 RUBCN CD68 SLC39A14 PREB ZMYND11 HIPK1 TMBIM6 SNX27 TATDN2 ZNF618 ELMOD2 STX1A NMT1 CDCA7 FKBP4 SPOPL CCND2 ZNF468 TPGS2 ZNF529
